Organism: Drosophila melanogaster
Source: Alliance of Genome Resources disease annotations
Evidence codes: IEA electronic annotation

Associated genes (63):
- Hsp60A (Heat shock protein 60A): marker via orthology, IEA based on Hspd1 (Rno)
- Spn28F (Serpin 28F): implicated via orthology, IEA based on Agt (Rno)
- Marf (Mitochondrial assembly regulatory factor): marker via orthology, IEA based on Mfn2 (Rno)
- Idgf2 (Imaginal disc growth factor 2): marker via orthology, IEA based on CHI3L1 (Hsa)
- Spn38F (Serpin 38F): implicated via orthology, IEA based on Agt (Rno)
- Idgf6 (Imaginal disc growth factor 6): marker via orthology, IEA based on CHI3L1 (Hsa)
- CG33159 (uncharacterized protein): implicated via orthology, IEA based on Elane (Rno)
- sphe (spheroide): implicated via orthology, IEA based on Elane (Rno)
- Spn42Dd (Serpin 42Dd): implicated via orthology, IEA based on Agt (Rno)
- Spn28B (Serpin 28B): implicated via orthology, IEA based on Agt (Rno)
- Spn43Aa (Serpin 43Aa): implicated via orthology, IEA based on Agt (Rno)
- Spn31A (Serpin 31A): implicated via orthology, IEA based on Agt (Rno)
- Egfr (Epidermal growth factor receptor): marker via orthology, IEA based on Egfr (Rno)
- Spn88Ea (Serpin 88Ea): implicated via orthology, IEA based on Agt (Rno)
- Cat (Catalase): marker via orthology, IEA based on CAT (Hsa)
- CatB (Catalase B): marker via orthology, IEA based on CAT (Hsa)
- Cht9 (Chitinase 9): marker via orthology, IEA based on CHI3L1 (Hsa)
- Idgf3 (Imaginal disc growth factor 3): marker via orthology, IEA based on CHI3L1 (Hsa)
- tin (tinman): marker via orthology, IEA based on Nkx2-5 (Rno)
- Hsp83 (Heat shock protein 83): marker via orthology, IEA based on Hsp90aa1 (Rno), Hsp90ab1 (Rno)
- Pu (Punch): marker via orthology, IEA based on Gch1 (Rno)
- Drp1 (Dynamin related protein 1): marker via orthology, IEA based on DNM1L (Hsa), Dnm1l (Rno)
- Ser (Serrate): marker via orthology, IEA based on Jag1 (Rno)
- Cht8 (Chitinase 8): implicated via orthology, IEA based on CHIT1 (Hsa)
- Cht10 (Chitinase 10): marker via orthology, IEA based on CHI3L1 (Hsa) | implicated via orthology, IEA based on CHIT1 (Hsa)
- Timp (Tissue inhibitor of metalloproteases): marker via orthology, IEA based on Timp1 (Rno)
- Hsp60D (Heat shock protein 60D): marker via orthology, IEA based on Hspd1 (Rno)
- Idgf5 (Imaginal disc growth factor 5): marker via orthology, IEA based on CHI3L1 (Hsa)
- Ccn (Ccn): marker via orthology, IEA based on Ccn2 (Rno)
- Sap-r (Saposin-related): implicated via orthology, IEA based on SFTPB (Hsa)
- nec (necrotic): implicated via orthology, IEA based on Agt (Rno)
- Spn88Eb (Serpin 88Eb): implicated via orthology, IEA based on Agt (Rno)
- CG32271 (uncharacterized protein): implicated via orthology, IEA based on Elane (Rno)
- Spn55B (Serpin 55B): implicated via orthology, IEA based on Agt (Rno)
- Spn42Dc (Serpin 42Dc): implicated via orthology, IEA based on Agt (Rno)
- Spn27A (Serpin 27A): implicated via orthology, IEA based on Agt (Rno)
- Ance (Angiotensin converting enzyme): implicated via orthology, IEA based on Ace (Rno)
- mAChR-A (muscarinic Acetylcholine Receptor, A-type): implicated via orthology, IEA based on CHRM3 (Hsa)
- Spn28Dc (Serpin 28Dc): marker via orthology, IEA based on Serpine1 (Rno) | implicated via orthology, IEA based on SERPINE1 (Hsa), Serpine1 (Rno)
- Spn53F (Serpin 53F): implicated via orthology, IEA based on Agt (Rno)
- Pvr (PDGF- and VEGF-receptor related): marker via orthology, IEA based on Pdgfra (Rno)
- Snmp2 (Sensory neuron membrane protein 2): implicated via orthology, IEA based on Cd36 (Rno)
- GlcAT-I (Glucuronyltransferase I): marker via orthology, IEA based on B3gat1 (Rno)
- Hsp60C (Heat shock protein 60C): marker via orthology, IEA based on Hspd1 (Rno)
- Cht11 (Chitinase 11): implicated via orthology, IEA based on CHIT1 (Hsa)
- cnc (cap-n-collar): implicated via orthology, IEA based on Nfe2l2 (Rno)
- Spn28Da (Serpin 28Da): implicated via orthology, IEA based on Agt (Rno)
- twi (twist): marker via orthology, IEA based on TWIST1 (Hsa)
- Acer (Angiotensin-converting enzyme-related): implicated via orthology, IEA based on Ace (Rno)
- sr (stripe): marker via orthology, IEA based on EGR1 (Hsa)
- Spn47C (Serpin 47C): implicated via orthology, IEA based on Agt (Rno)
- Hml (Hemolectin): marker via orthology, IEA based on Muc5ac (Rno)
- Med (Medea): implicated via orthology, IEA based on Smad4 (Rno)
- Hsp60B (Heat shock protein 60B): marker via orthology, IEA based on Hspd1 (Rno)
- Idgf4 (Imaginal disc growth factor 4): marker via orthology, IEA based on CHI3L1 (Hsa)
- rb (ruby): implicated via orthology, IEA based on AP3B1 (Hsa)
- N (Notch): marker via orthology, IEA based on Notch1 (Rno)
- Stat92E (Signal-transducer and activator of transcription protein at 92E): implicated via orthology, IEA based on Stat1 (Rno)
- Idgf1 (Imaginal disc growth factor 1): marker via orthology, IEA based on CHI3L1 (Hsa)
- fzo (fuzzy onions): marker via orthology, IEA based on Mfn2 (Rno)
- Top2 (Topoisomerase 2): implicated via orthology, IEA based on TOP2A (Hsa)
- Snmp1 (Sensory neuron membrane protein 1): implicated via orthology, IEA based on Cd36 (Rno)
- Cht7 (Chitinase 7): marker via orthology, IEA based on CHI3L1 (Hsa) | implicated via orthology, IEA based on CHIT1 (Hsa)

Further genes annotated to more specific terms (24):
- Nedd4 (Nedd4)
- glob1 (globin 1)
- fs(1)h (female sterile (1) homeotic)
- smal (smoke alarm)
- Hr3 (Hormone receptor 3)
- Spn42Da (Serpin 42Da)
- htl (heartless)
- Ddr (Discoidin domain receptor)
- tau (tau)
- btl (breathless)
- Set2 (SET domain containing 2)
- Muc11A (Mucin 11A)
- Smox (Smad on X)
- Spn43Ab (Serpin 43Ab)
- knk (knickkopf)
- Muc12Ea (Mucin 12Ea)
- kay (kayak)
- Dad (Daughters against dpp)
- nej (nejire)
- CG34355 (uncharacterized protein)
- Parp1 (Poly-(ADP-ribose) polymerase 1)
- Hsc70-1 (Heat shock protein 70 cognate 1)
- Akt (Akt kinase)
- G9a (G9a)

Disease: pulmonary fibrosis
An interstitial lung disease that is characterized by destruction, scarring, and thickening of the interstitial lung tissues and progressive pulmonary function loss in a restrictive pattern, has symptom progressive shortness of breath, fatigue, and chronic cough, possibly has material basis in exposure to certain chemicals, autoimmune conditions, and radiation. It can be caused by inhaling hazardous chemicals, certain diseases, medication and genetics or unknown causes.
Identifier: DOID:3770
Synonyms: fibrosing alveolitides; Fibrosing Alveolitis; fibrosis of lung; pulmonary fibroses
Parent terms: is a interstitial lung disease; is a Fibrosis
Child terms with annotated genes: idiopathic pulmonary fibrosis (35)
